Signature: Breast_Dairkee04_202genes
Species: Homo sapiens
Database: GeneSigDB
Description: Table S2b. SAM identification of 681 differentially expressed genes in group 2 comprised of tumor tissue and primary tumor cultures 
Tissue: Breast
Study organism: Human
Platform: Custom cDNA Array
Source paper: PMID 15260889, TableS2b1

Genes (145):
- MYLK (myosin light chain kinase)
- AKAP12 (A-kinase anchoring protein 12)
- TXNIP (thioredoxin interacting protein)
- MAFB (MAF bZIP transcription factor B)
- VMP1 (vacuole membrane protein 1)
- SFTPC (surfactant protein C)
- ZNF292 (zinc finger protein 292)
- ACTA2 (actin alpha 2, smooth muscle)
- PDK4 (pyruvate dehydrogenase kinase 4)
- SMURF2 (SMAD specific E3 ubiquitin protein ligase 2)
- HLF (HLF transcription factor, PAR bZIP family member)
- NRP2 (neuropilin 2)
- CDH11 (cadherin 11)
- HLA-DOA (major histocompatibility complex, class II, DO alpha)
- INSR (insulin receptor)
- AK4 (adenylate kinase 4)
- NSD2 (nuclear receptor binding SET domain protein 2)
- CTSB (cathepsin B)
- ADAMTS1 (ADAM metallopeptidase with thrombospondin type 1 motif 1)
- GSTM3 (glutathione S-transferase mu 3)
- ANKH (ANKH inorganic pyrophosphate transport regulator)
- ARMCX1 (armadillo repeat containing X-linked 1)
- HLA-A (major histocompatibility complex, class I, A)
- LBH (LBH regulator of Wnt signaling pathway)
- PARVA (parvin alpha)
- SERPINA3 (serpin family A member 3)
- PIK3IP1 (phosphoinositide-3-kinase interacting protein 1)
- SYTL2 (synaptotagmin like 2)
- CTNND2 (catenin delta 2)
- LPL (lipoprotein lipase)
- PTPN21 (protein tyrosine phosphatase non-receptor type 21)
- ZNF160 (zinc finger protein 160)
- FN1 (fibronectin 1)
- AKT3 (AKT serine/threonine kinase 3)
- UNC5CL (unc-5 family C-terminal like)
- STAT5A (signal transducer and activator of transcription 5A)
- WSB1 (WD repeat and SOCS box containing 1)
- HSPG2 (heparan sulfate proteoglycan 2)
- POLR2J2 (RNA polymerase II subunit J2)
- RAB30 (RAB30, member RAS oncogene family)
- LAP3 (leucine aminopeptidase 3)
- RUFY3 (RUN and FYVE domain containing 3)
- MUM1
- MACF1 (microtubule actin crosslinking factor 1)
- PROS1 (protein S)
- PHKG1 (phosphorylase kinase catalytic subunit gamma 1)
- OGA (O-GlcNAcase)
- COX20 (cytochrome c oxidase assembly factor COX20)
- EVI5 (ecotropic viral integration site 5)
- COL6A2 (collagen type VI alpha 2 chain)
- CEACAM1 (CEA cell adhesion molecule 1)
- NRDC (nardilysin convertase)
- CYGB (cytoglobin)
- DLK1 (delta like non-canonical Notch ligand 1)
- CCNI (cyclin I)
- PHC3 (polyhomeotic homolog 3)
- CORO1C (coronin 1C)
- IGFBP7 (insulin like growth factor binding protein 7)
- ACP1 (acid phosphatase 1)
- JAG1 (jagged canonical Notch ligand 1)
- PMP22 (peripheral myelin protein 22)
- RUNX1 (RUNX family transcription factor 1)
- CALHM2 (calcium homeostasis modulator family member 2)
- TRIP12 (thyroid hormone receptor interactor 12)
- MAL (mal, T cell differentiation protein (MAL blood group))
- TGM2 (transglutaminase 2)
- ZNF608 (zinc finger protein 608)
- KRT5 (keratin 5)
- LMTK2 (lemur tail kinase 2)
- CLDN11 (claudin 11)
- IRS1 (insulin receptor substrate 1)
- LOXL1 (lysyl oxidase like 1)
- AMPD3 (adenosine monophosphate deaminase 3)
- GPNMB (glycoprotein nmb)
- UBXN2A (UBX domain protein 2A)
- MMP2 (matrix metallopeptidase 2)
- TBX3 (T-box transcription factor 3)
- COL6A1 (collagen type VI alpha 1 chain)
- PIGR (polymeric immunoglobulin receptor)
- RAPH1 (Ras association (RalGDS/AF-6) and pleckstrin homology domains 1)
- RNASE1 (ribonuclease A family member 1, pancreatic)
- CLDN1 (claudin 1)
- RTN4 (reticulon 4)
- TNC (tenascin C)
- COL4A2 (collagen type IV alpha 2 chain)
- PEX12 (peroxisomal biogenesis factor 12)
- SYNJ2 (synaptojanin 2)
- ADAM12 (ADAM metallopeptidase domain 12)
- GPX3 (glutathione peroxidase 3)
- KRT15 (keratin 15)
- HLA-DQB1 (major histocompatibility complex, class II, DQ beta 1)
- CYP3A5 (cytochrome P450 family 3 subfamily A member 5)
- RBP4 (retinol binding protein 4)
- F2R (coagulation factor II thrombin receptor)
- SERPING1 (serpin family G member 1)
- S1PR1 (sphingosine-1-phosphate receptor 1)
- ATP6V1B1 (ATPase H+ transporting V1 subunit B1)
- SFXN1 (sideroflexin 1)
- NR3C1 (nuclear receptor subfamily 3 group C member 1)
- ATRX (ATRX chromatin remodeler)
- VIM (vimentin)
- MGP (matrix Gla protein)
- TRIM13 (tripartite motif containing 13)
- PIP5K1B (phosphatidylinositol-4-phosphate 5-kinase type 1 beta)
- PIK3CD (phosphatidylinositol-4,5-bisphosphate 3-kinase catalytic subunit delta)
- SSPN (sarcospan)
- KIF13B (kinesin family member 13B)
- ADD1 (adducin 1)
- ANKRD1 (ankyrin repeat domain 1)
- YARS1 (tyrosyl-tRNA synthetase 1)
- NPAS2 (neuronal PAS domain protein 2)
- SBSPON (somatomedin B and thrombospondin type 1 domain containing)
- MCAM (melanoma cell adhesion molecule)
- FARP1 (FERM, ARH/RhoGEF and pleckstrin domain protein 1)
- LRP1 (LDL receptor related protein 1)
- TCF7 (transcription factor 7)
- MMP7 (matrix metallopeptidase 7)
- LTBP2 (latent transforming growth factor beta binding protein 2)
- JMY (junction mediating and regulatory protein, p53 cofactor)
- ANKRD10 (ankyrin repeat domain 10)
- CD59 (CD59 molecule (CD59 blood group))
- DEPP1 (DEPP autophagy regulator 1)
- CDKN1A (cyclin dependent kinase inhibitor 1A)
- DIO2 (iodothyronine deiodinase 2)
- DFFA (DNA fragmentation factor subunit alpha)
- CCN2 (cellular communication network factor 2)
- TRIM22 (tripartite motif containing 22)
- PLEKHA5 (pleckstrin homology domain containing A5)
- LIG4 (DNA ligase 4)
- APOB (apolipoprotein B)
- FUBP1 (far upstream element binding protein 1)
- TGFBR2 (transforming growth factor beta receptor 2)
- F2 (coagulation factor II, thrombin)
- GALK2 (galactokinase 2)
- GPC3 (glypican 3)
- KRT6B (keratin 6B)
- CYP2A6 (cytochrome P450 family 2 subfamily A member 6)
- SPARC (secreted protein acidic and cysteine rich)
- CAVIN3 (caveolae associated protein 3)
- SCGB2A2 (secretoglobin family 2A member 2)
- DAPK1 (death associated protein kinase 1)
- ELOA (elongin A)
- APBB1 (amyloid beta precursor protein binding family B member 1)
- FOXP1 (forkhead box P1)
- ARID5B (AT-rich interaction domain 5B)
